Organism: Macaca mulatta
Source: Gene Ontology annotations
Aspect: biological process
Evidence codes: IBA biological aspect of ancestor; IEA electronic annotation

Genes annotated directly (2):
- CA12 (carbonic anhydrase 12): involved in, IEA; IBA
- KCNQ1 (potassium voltage-gated channel subfamily Q member 1): involved in, IEA

Further genes annotated to more specific terms (4):
- STK39 (serine/threonine kinase 39)
- WNK4 (WNK lysine deficient protein kinase 4)
- KCNE3 (potassium voltage-gated channel subfamily E regulatory subunit 3)
- SLC12A5 (solute carrier family 12 member 5)

GO term: chloride ion homeostasis
Any process involved in the maintenance of an internal steady state of chloride ions within an organism or cell.
Identifier: GO:0055064
Parent terms: is a monoatomic anion homeostasis; is a inorganic ion homeostasis
Child terms with annotated genes: intracellular chloride ion homeostasis (5)
